# MP_ABNORMAL_TYPE_IV_HYPERSENSITIVITY_REACTION

Organism: Mus musculus
Source: MSigDB 2026.2.Mm, Mammalian Phenotype Ontology

anomaly in an antigen-elicited cellular immune reaction that results in tissue damage, but does not require Ab participation; the response is seen at the area of contact

Members (87):
Ahr, Anxa5, Apoe, B4galt1, Ccl17, Ccl2, Ccl5, Ccr1, Ccr5, Ccr7, Cd207, Cd28, Cd44, Cd74, Cd83, Cebpb, Clec4d, Clec4e, Cxcl10, Eef1a2, Eif2ak2, Ephb6, F11r, F2rl1, Fbn1,
Fcer1g, Flg, Foxp3, Fut7, Gadd45g, Gpa33, Gpr34, H2-DMa, Icam1, Ido1, Ido2, Ifng, Ifngr2, Ighm, Il10, Il12a, Il12b, Il15, Il17a, Il1b, Il1r1, Il20, Il20rb, Il21r, Il27,
Il3, Il34, Itgb2, Laptm5, Lgals2, Mir21a, Mmp19, Mmp3, Mmp9, Mst1r, Naaa, Nlrp12, Nlrp3, Npy1r, Pgf, Pla2g2d, Ppara, Ptgdr2, Ptger1, Ptger4, Pycard, Rag2, Relb, Sbsn, Sele,
Sell, Selp, Sema4a, Spp1, Sstr4, Tnf, Tnfsf4, Trip10, Trpm7, Tsc22d3, Tyrobp, Vipr2

Exact source: MP:0002534
